Flavoproteins
Homo sapiens, HGNC gene groups

Flavoproteins are proteins that contain a nucleic acid derivative of riboflavin. These proteins are involved in a wide array of biological processes, including removal of radicals contributing to oxidative stress, photosynthesis, and DNA repair. The flavoproteins are some of the most-studied families of enzymes.  Flavoproteins have either FMN (flavin mononucleotide) or FAD (flavin adenine dinucleotide) as a prosthetic group or as a cofactor. The flavin is generally tightly bound (as in adrenodoxin reductase, wherein the FAD is buried deeply). About 5-10% of flavoproteins have a covalently linked FAD. Based on the available structural data, FAD-binding sites can be divided into more than 200 different types.90 flavoproteins are encoded in the human genome; about 84% require FAD and around 16% require FMN, whereas 5 proteins require both. Flavoproteins are mainly located in the mitochondria. Of all flavoproteins, 90% perform redox reactions and the other 10% are transferases, lyases, isomerases, ligases. References: PMID:23500531, PMID:30385409.

Identifier: HGNC group 2258

Members (122):
- NOX1 (NADPH oxidase 1)
- SQLE (squalene epoxidase)
- PYROXD1 (pyridine nucleotide-disulphide oxidoreductase domain 1)
- GFER (growth factor, augmenter of liver regeneration)
- ACAD9 (acyl-CoA dehydrogenase family member 9)
- ACADVL (acyl-CoA dehydrogenase very long chain)
- COQ6 (coenzyme Q6, monooxygenase)
- SUGCT (succinyl-CoA:glutarate-CoA transferase)
- GSR (glutathione-disulfide reductase)
- PIPOX (pipecolic acid and sarcosine oxidase)
- IYD (iodotyrosine deiodinase)
- FLAD1 (flavin adenine dinucleotide synthetase 1)
- QSOX1 (quiescin sulfhydryl oxidase 1)
- SMOX (spermine oxidase)
- CYBB (cytochrome b-245 beta chain)
- FMO5 (flavin containing dimethylaniline monoxygenase 5)
- DMGDH (dimethylglycine dehydrogenase)
- STEAP1 (STEAP family member 1)
- FDXR (ferredoxin reductase)
- FOXRED1 (FAD dependent oxidoreductase domain containing 1)
- MTRR (5-methyltetrahydrofolate-homocysteine methyltransferase reductase)
- CRY2 (cryptochrome circadian regulator 2)
- TXNRD3 (thioredoxin reductase 3)
- ERO1B (endoplasmic reticulum oxidoreductase 1 beta)
- MTO1 (mitochondrial tRNA translation optimization 1)
- PPCDC (phosphopantothenoylcysteine decarboxylase)
- PCYOX1 (prenylcysteine oxidase 1)
- IL4I1 (interleukin 4 induced 1)
- CRY1 (cryptochrome circadian regulator 1)
- PDPR (pyruvate dehydrogenase phosphatase regulatory subunit)
- NQO1 (NAD(P)H quinone dehydrogenase 1)
- DUOX2 (dual oxidase 2)
- AOX1 (aldehyde oxidase 1)
- DAO (D-amino acid oxidase)
- ETFB (electron transfer flavoprotein subunit beta)
- NDUFA10 (NADH:ubiquinone oxidoreductase subunit A10)
- AIFM2 (AIF family member 2, ferroptosis suppressor)
- SDHA (succinate dehydrogenase complex flavoprotein subunit A)
- ACADS (acyl-CoA dehydrogenase short chain)
- CYB5R3 (cytochrome b5 reductase 3)
- DHODH (dihydroorotate dehydrogenase (quinone))
- XDH (xanthine dehydrogenase)
- CYB5R1 (cytochrome b5 reductase 1)
- DPYD (dihydropyrimidine dehydrogenase)
- LDHD (lactate dehydrogenase D)
- AIFM1 (apoptosis inducing factor mitochondria associated 1)
- FMO1 (flavin containing dimethylaniline monoxygenase 1)
- STEAP3 (STEAP3 metalloreductase)
- DUOX1 (dual oxidase 1)
- MICAL1 (microtubule associated monooxygenase, calponin and LIM domain containing 1)
- ETFDH (electron transfer flavoprotein dehydrogenase)
- RETSAT (retinol saturase)
- CYB5R2 (cytochrome b5 reductase 2)
- FMO3 (flavin containing dimethylaniline monoxygenase 3)
- D2HGDH (D-2-hydroxyglutarate dehydrogenase)
- SQOR (sulfide quinone oxidoreductase)
- ACOXL (acyl-CoA oxidase like)
- AGPS (alkylglycerone phosphate synthase)
- RNLS (renalase, FAD dependent amine oxidase)
- PRODH (proline dehydrogenase 1)
- ACAD8 (acyl-CoA dehydrogenase family member 8)
- NOS1 (nitric oxide synthase 1)
- SLC52A3 (solute carrier family 52 member 3)
- HAO1 (hydroxyacid oxidase 1)
- POR (cytochrome p450 oxidoreductase)
- MAOA (monoamine oxidase A)
- MAOB (monoamine oxidase B)
- NDOR1 (NADPH dependent diflavin oxidoreductase 1)
- MMACHC (metabolism of cobalamin associated C)
- HAO2 (hydroxyacid oxidase 2)
- BLVRB (biliverdin reductase B)
- NOS3 (nitric oxide synthase 3)
- PAOX (polyamine oxidase)
- QSOX2 (quiescin sulfhydryl oxidase 2)
- NQO2 (N-ribosyldihydronicotinamide:quinone dehydrogenase 2)
- ACAD10 (acyl-CoA dehydrogenase family member 10)
- MICAL3 (microtubule associated monooxygenase, calponin and LIM domain containing 3)
- TXNRD2 (thioredoxin reductase 2)
- ACADSB (acyl-CoA dehydrogenase short/branched chain)
- ACADL (acyl-CoA dehydrogenase long chain)
- CYB5R4 (cytochrome b5 reductase 4)
- FOXRED2 (FAD dependent oxidoreductase domain containing 2)
- SLC52A2 (solute carrier family 52 member 2)
- NDUFA9 (NADH:ubiquinone oxidoreductase subunit A9)
- NOS2 (nitric oxide synthase 2)
- TXNRD1 (thioredoxin reductase 1)
- KDM1B (lysine demethylase 1B)
- KDM1A (lysine demethylase 1A)
- GPD2 (glycerol-3-phosphate dehydrogenase 2)
- PNPO (pyridoxamine 5'-phosphate oxidase)
- DHCR24 (24-dehydrocholesterol reductase)
- ACOX2 (acyl-CoA oxidase 2)
- IVD (isovaleryl-CoA dehydrogenase)
- SLC52A1 (solute carrier family 52 member 1)
- DUS2 (dihydrouridine synthase 2)
- ERO1A (endoplasmic reticulum oxidoreductase 1 alpha)
- RFK (riboflavin kinase)
- L2HGDH (L-2-hydroxyglutarate dehydrogenase)
- ETFA (electron transfer flavoprotein subunit alpha)
- NDUFV1 (NADH:ubiquinone oxidoreductase core subunit V1)
- ACAD11 (acyl-CoA dehydrogenase family member 11)
- CYB5R5 (cytochrome b5 reductase 5 (putative))
- STEAP4 (STEAP4 metalloreductase)
- FMO2 (flavin containing dimethylaniline monoxygenase 2)
- PRODH2 (proline dehydrogenase 2)
- DLD (dihydrolipoamide dehydrogenase)
- MTHFR (methylenetetrahydrofolate reductase)
- DDO (D-aspartate oxidase)
- ACADM (acyl-CoA dehydrogenase medium chain)
- HACL2 (2-hydroxyacyl-CoA lyase 2)
- STEAP2 (STEAP2 metalloreductase)
- CHDH (choline dehydrogenase)
- GCDH (glutaryl-CoA dehydrogenase)
- MICAL2 (microtubule associated monooxygenase, calponin and LIM domain containing 2)
- NOX5 (NADPH oxidase 5)
- PCYOX1L (prenylcysteine oxidase 1 like)
- SARDH (sarcosine dehydrogenase)
- ACOX1 (acyl-CoA oxidase 1)
- PPOX (protoporphyrinogen oxidase)
- FMO4 (flavin containing dimethylaniline monoxygenase 4)
- KMO (kynurenine 3-monooxygenase)
- ACOX3 (acyl-CoA oxidase 3, pristanoyl)
